increased spleen red pulp amount
Mus musculus (genes given as human orthologs), Harmonizome dataset MPO Gene-Phenotype Associations

increase in the quantity of the parenchymatous tissue network of the spleen that consists of loose plates or cords (sinuses) infiltrated with red blood cells where most of the blood filtration occurs and degenerate erythrocytes are removed from the circulation (Mammalian Phenotype Ontology, MP_0008476)

Link: http://www.informatics.jax.org/searches/Phat.cgi?id=MP:0008476
Set type: phenotype
Association: gene-phenotype associations from phenotyping studies of knockout mice
Measurement: association by various assays depending on phenotype

Genes (39):
- AKAP12 (A-kinase anchoring protein 12)
- ASL (argininosuccinate lyase)
- BNIP3L (BCL2 interacting protein 3 like)
- CBL (Cbl proto-oncogene)
- CD200 (CD200 molecule)
- CHD2 (chromodomain helicase DNA binding protein 2)
- DCC (DCC netrin 1 receptor)
- EPB41 (erythrocyte membrane protein band 4.1)
- FADS2 (fatty acid desaturase 2)
- FLT3 (fms related receptor tyrosine kinase 3)
- FOXP3 (forkhead box P3)
- HK1 (hexokinase 1)
- IL2 (interleukin 2)
- IRF8 (interferon regulatory factor 8)
- JAK2 (Janus kinase 2)
- MYB (MYB proto-oncogene, transcription factor)
- MYBL1 (MYB proto-oncogene like 1)
- NFKB2 (nuclear factor kappa B subunit 2)
- PGM3 (phosphoglucomutase 3)
- PRDX2 (peroxiredoxin 2)
- PRF1 (perforin 1)
- PRKAG1 (protein kinase AMP-activated non-catalytic subunit gamma 1)
- PTPN2 (protein tyrosine phosphatase non-receptor type 2)
- PTPRC (protein tyrosine phosphatase receptor type C)
- RASA3 (RAS p21 protein activator 3)
- RELB (RELB proto-oncogene, NF-kB subunit)
- RIPK1 (receptor interacting serine/threonine kinase 1)
- SH3BP2 (SH3 domain binding protein 2)
- SLC4A4 (solute carrier family 4 member 4)
- SOCS1 (suppressor of cytokine signaling 1)
- SOS1 (SOS Ras/Rac guanine nucleotide exchange factor 1)
- SPTB (spectrin beta, erythrocytic)
- STIM1 (stromal interaction molecule 1)
- TNIP1 (TNFAIP3 interacting protein 1)
- TPP2 (tripeptidyl peptidase 2)
- TTC7A (tetratricopeptide repeat domain 7A)
- UROS (uroporphyrinogen III synthase)
- VHL (von Hippel-Lindau tumor suppressor)
- ZFPM1 (zinc finger protein, FOG family member 1)
